Organism: Homo sapiens
Source: miEAA, NPInter mature

microRNAs (22):
- hsa-miR-1253
- hsa-miR-130a-3p
- hsa-miR-130b-3p
- hsa-miR-143-3p
- hsa-miR-148a-3p
- hsa-miR-148b-3p
- hsa-miR-152-3p
- hsa-miR-204-5p
- hsa-miR-211-5p
- hsa-miR-2115-3p
- hsa-miR-301a-3p
- hsa-miR-301b-3p
- hsa-miR-3156-5p
- hsa-miR-3185
- hsa-miR-3194-5p
- hsa-miR-4287
- hsa-miR-4295
- hsa-miR-4310
- hsa-miR-454-3p
- hsa-miR-493-3p
- hsa-miR-545-3p
- hsa-miR-583

microRNA set: MREG
